Organism: Mus musculus
Source: Mouse Genome Informatics, Mammalian Phenotype annotations of single-gene genotypes

Genes whose perturbation gives this phenotype (3):
- Pkp3 (plakophilin 3): Pkp3<tm1.1Fvr>/Pkp3<tm1.1Fvr> PMID:18079750
- ro (rough): ro/ro
- Sha (shaven): Sha/Sha<+>; Sha/Sha

Phenotype: abnormal hair medulla air spaces
air spaces between septa-forming cells of hair medulla are larger or smaller than normal
Identifier: MP:0008768
Parent terms: is a abnormal hair medulla
